lipid export from cell
Macaca mulatta, Gene Ontology annotations

The directed movement of a lipid from a cell, into the extracellular region.

Identifier: GO:0140353
Parent terms: is a lipid transport; is a export from cell
Child terms with annotated genes: prostaglandin secretion (2); steroid hormone secretion (3)
Aspect: biological process
Evidence codes: IEA electronic annotation

Genes annotated directly (2):
- SURF4 (surfeit 4): involved in, IEA
- SAR1B (secretion associated Ras related GTPase 1B): involved in, IEA

Further genes annotated to more specific terms (5):
KCNQ1 INHBA NOS2 LEP WNK4
